Organism: Homo sapiens
Source: Harmonizome dataset GAD Gene-Disease Associations
Set type: disease
Association: gene-disease associations curated from genetic association studies
Measurement: genetic association by data aggregation from genome-wide association and other genetic association studies

Genes (124):
HSPA1A, KL, DHFR, CCL8, TLR7, IL10, HSPA14, IL6R, PTGFR, IL1A, IL4R, EPHX2, PGR, CBS, NAT2, TLR3, TLR2, NOS3, TGFB1, CCL3, TLR8, IL2RA, IL1RN, TNFRSF1A, SERPINE1,
TREM1, HSPA6, IL5, IL1R1, IL4, IL6, PTGS2, MMP2, VEGFA, CBY1, GSTT2, IL10RA, PGRMC1, IL10RB, TRAF2, GSTP1, PGRMC2, TIMP4, TCN2, CXCL8, COL5A2, MMP1, CYP1A1, POMC, PTCRA,
MMP9, COL3A1, HSPA1B, PTGES, ADH1B, HSD11B1, PAFAH1B1, IGFBP3, TSHR, NAT1, PTGER3, MBL2, SCGB1A1, F5, TNF, HSPA4, CYP19A1, F7, PON2, CTLA4, CRH, CCL2, NFKB1, CRHBP, LST1,
PLA2G4A, IL13, COL1A1, PTGS1, PTGER2, HSD17B7, PON1, UGT1A1, TNFRSF1B, PLAT, NR3C1, TLR9, F2, TIMP3, IL2RB, IL1B, ADRB2, EDN2, NFKBIE, FASLG, IL1R2, IGF1, SLC6A4, CRP, ADH1C,
CRHR2, IL1RAP, SERPINH1, SCNN1A, NOD2, CD14, IL15, SLC23A1, MTHFR, EPHX1, COL5A1, IL2, CRHR1, MMP3, PAFAH1B2, MMP8, CYP2D6, IFNG, MTHFD1, IL18, ACE, HSPA1L, PTPN22, FAS

Gene list: infection; inflammation; premature birth
disease cluster belonging to disease group infection (Genetic Association Database)
